PIP2(18:1(11Z)/18:3(9Z,12Z,15Z))
Homo sapiens, Harmonizome dataset HMDB Metabolites of Enzymes

Link: http://www.hmdb.ca/metabolites/HMDB10079
Set type: metabolite
Association: protein-metabolite associations by manual literature curation
Measurement: association by literature curation

Genes (80):
- ACAP1 (ArfGAP with coiled-coil, ankyrin repeat and PH domains 1)
- ASAP1 (ArfGAP with SH3 domain, ankyrin repeat and PH domain 1)
- ATP10A (ATPase phospholipid transporting 10A (putative))
- ATP10B (ATPase phospholipid transporting 10B (putative))
- ATP10D (ATPase phospholipid transporting 10D (putative))
- ATP11A (ATPase phospholipid transporting 11A)
- ATP11B (ATPase phospholipid transporting 11B (putative))
- ATP11C (ATPase phospholipid transporting 11C (ATP11C blood group))
- ATP8A1 (ATPase phospholipid transporting 8A1)
- ATP8A2 (ATPase phospholipid transporting 8A2)
- ATP8B1 (ATPase phospholipid transporting 8B1)
- ATP8B2 (ATPase phospholipid transporting 8B2)
- ATP8B3 (ATPase phospholipid transporting 8B3)
- ATP8B4 (ATPase phospholipid transporting 8B4 (putative))
- ATP9A (ATPase phospholipid transporting 9A)
- CAVIN2 (caveolae associated protein 2)
- INPP5D (inositol polyphosphate-5-phosphatase D)
- INPPL1 (inositol polyphosphate phosphatase like 1)
- PIGA (phosphatidylinositol glycan anchor biosynthesis class A)
- PIGB (phosphatidylinositol glycan anchor biosynthesis class B)
- PIGC (phosphatidylinositol glycan anchor biosynthesis class C)
- PIGF (phosphatidylinositol glycan anchor biosynthesis class F)
- PIGG (phosphatidylinositol glycan anchor biosynthesis class G (EMM blood group))
- PIGH (phosphatidylinositol glycan anchor biosynthesis class H)
- PIGL (phosphatidylinositol glycan anchor biosynthesis class L)
- PIGM (phosphatidylinositol glycan anchor biosynthesis class M)
- PIGN (phosphatidylinositol glycan anchor biosynthesis class N)
- PIGO (phosphatidylinositol glycan anchor biosynthesis class O)
- PIGQ (phosphatidylinositol glycan anchor biosynthesis class Q)
- PIGS (phosphatidylinositol glycan anchor biosynthesis class S)
- PIGT (phosphatidylinositol glycan anchor biosynthesis class T)
- PIGU (phosphatidylinositol glycan anchor biosynthesis class U)
- PIGV (phosphatidylinositol glycan anchor biosynthesis class V)
- PIGW (phosphatidylinositol glycan anchor biosynthesis class W)
- PIGX (phosphatidylinositol glycan anchor biosynthesis class X)
- PIGY (phosphatidylinositol glycan anchor biosynthesis class Y)
- PIGZ (phosphatidylinositol glycan anchor biosynthesis class Z (Gwada blood group))
- PIK3C3 (phosphatidylinositol 3-kinase catalytic subunit type 3)
- PIK3CA (phosphatidylinositol-4,5-bisphosphate 3-kinase catalytic subunit alpha)
- PIK3CB (phosphatidylinositol-4,5-bisphosphate 3-kinase catalytic subunit beta)
- PIK3CD (phosphatidylinositol-4,5-bisphosphate 3-kinase catalytic subunit delta)
- PIK3CG (phosphatidylinositol-4,5-bisphosphate 3-kinase catalytic subunit gamma)
- PIP4P1 (phosphatidylinositol-4,5-bisphosphate 4-phosphatase 1)
- PIP4P2 (phosphatidylinositol-4,5-bisphosphate 4-phosphatase 2)
- PISD (phosphatidylserine decarboxylase)
- PITPNA (phosphatidylinositol transfer protein alpha)
- PITPNB (phosphatidylinositol transfer protein beta)
- PITPNC1 (phosphatidylinositol transfer protein cytoplasmic 1)
- PITPNM1 (phosphatidylinositol transfer protein membrane associated 1)
- PITPNM2 (phosphatidylinositol transfer protein membrane associated 2)
- PITPNM3 (PITPNM family member 3)
- PLA1A (phospholipase A1 member A)
- PLCB1 (phospholipase C beta 1)
- PLCB2 (phospholipase C beta 2)
- PLCB3 (phospholipase C beta 3)
- PLCB4 (phospholipase C beta 4)
- PLCD1 (phospholipase C delta 1)
- PLCD3 (phospholipase C delta 3)
- PLCD4 (phospholipase C delta 4)
- PLCE1 (phospholipase C epsilon 1)
- PLCG1 (phospholipase C gamma 1)
- PLCG2 (phospholipase C gamma 2)
- PLCH1 (phospholipase C eta 1)
- PLCH2 (phospholipase C eta 2)
- PLCXD1 (phosphatidylinositol specific phospholipase C X domain containing 1)
- PLCXD2 (phosphatidylinositol specific phospholipase C X domain containing 2)
- PLCXD3 (phosphatidylinositol specific phospholipase C X domain containing 3)
- PLCZ1 (phospholipase C zeta 1)
- PLEKHA8 (pleckstrin homology domain containing A8)
- PLSCR1 (phospholipid scramblase 1)
- PLSCR2 (phospholipid scramblase 2)
- PLSCR3 (phospholipid scramblase 3)
- PLSCR4 (phospholipid scramblase 4)
- PLSCR5 (phospholipid scramblase family member 5)
- PLTP (phospholipid transfer protein)
- PREX1 (phosphatidylinositol-3,4,5-trisphosphate dependent Rac exchange factor 1)
- PTDSS1 (phosphatidylserine synthase 1)
- PTDSS2 (phosphatidylserine synthase 2)
- PTEN (phosphatase and tensin homolog)
- TPTE2 (transmembrane phosphoinositide 3-phosphatase and tensin homolog 2)
